perimammillary part of THyB
Mus musculus (genes given as human orthologs), Harmonizome dataset Allen Brain Atlas Adult Mouse Brain Tissue Gene Expression Profiles

Set type: tissue
Association: gene-tissue associations by differential expression of gene across tissues
Measurement: gene expression by in situ hybridization

High expression (1275):
ENTPD1 GZMK GPR174 DDX47 TMEM165 IL1RAPL1 MYOZ1 RIPK1 LRTM1 PACC1 SLC5A12 KDM4B SYTL4 RPS6KB2 CYP4F22 ALG5 RNASE9 S100A6 RPL12 AATF PGM1 SERPINB8 PSMG2 NUP155 P3H1
C2orf68 CFAP58 MTHFD2L DOCK7 SHISA2 TNS3 TIGD3 PLA1A GPR156 CALR3 CANX GHRHR F8 RBM11 GTF2I EPB41L2 SLA2 CACNG1 DENND4B CHST7 SSR4 RECQL5 OAZ1 NXPH1 SEC31B
BUB3 PLAC1 ABCA6 KERA ADCYAP1 NKPD1 SLIT2 AIMP2 OSBPL2 RNF38 DNA2 CD86 EGF RNF128 MSI1 HNRNPLL RNF170 ITFG1 LILRA5 SARDH ACOX1 CHRDL1 ADAMTSL4 BARHL2 MME
RPL6 GNAS CUL7 YIPF7 TMEM97 SLC35A1 CXCL17 PER3 ENKUR SNCAIP MYBPC2 MIOX WDR55 LRRC45 RFX1 KATNA1 DNAJC16 FOXS1 MEOX1 MAEL RASSF6 ZC3H12D BSX CENPO TRIM56
RPL37 TRIR CDK20 SLC5A11 DMWD USP19 FOXRED2 HOOK3 CMKLR2 KLK3 YJU2 GAST RNF139 USP16 EPX NIF3L1 CARTPT ATF3 PIEZO2 IRGC CD5L WIF1 RIMOC1 MEIOC RRAS2
HADH FBXO8 TM9SF4 TNFSF8 FKBP6 MED27 TGFBR1 SRP72 PIK3R4 CD1D FASTKD4 INTS8 SLC33A2 OBI1 RNF40 MACROH2A1 E2F3 EMP3 ATP6V1C1 TMEM14C SOX11 WBP1 FAH ALPG HHAT
MOGAT2 TMEM273 LOC102723899 FOXB1 TIPIN TIMP2 PDILT HSP90AB1 C2 POU2F2 GPX6 GNB2 CCDC6 CEP15 HAO1 AHNAK TMEM53 ECHDC1 SMAD2 PCSK1N ADM CHD2 IL6R F3 PRKACB
MSRB2 NHLH2 RNF135 LANCL1 FAM178B CENPF DEGS2 ZNF664 C3 COL6A2 CLCC1 RYR3 TAC1 LMBR1L SLC15A2 FXYD5 FBXL5 RSU1 C1S PARP9 ITLN1 GET4 FAM114A2 GDPGP1 ABCA13
AQP3 EML6 D2HGDH GIGYF1 FBP1 MKRN1 OXGR1 TMEM209 MCTP1 PCBD1 USB1 ZFAND3 SGCZ ST8SIA3 DCDC2 ZNF658 CTXN2 CALCRL FOLR2 FZD5 DPYSL5 TNXB IPO9 HOXD10 MEP1A
WFDC1 TIFAB HFM1 HSPB7 GUCY2C RPL37A ITM2B LZTFL1 DERL2 ANXA13 LMNA RCN2 ARHGAP17 SLC25A27 DGKB DNASE2 PARVG XXYLT1 HDGF DNAAF2 ZG16 MCCC1 VPREB3 RER1 BAIAP2L1
DNAH7 PLEK CANT1 VASH1 POLD2 DAPL1 NKAPL ELOVL3 BAZ2B RIC8A WASHC1 TNFRSF11B SERPING1 TLE2 EDAR STMND1 IL18BP ZFP36 PRSS50 OSTC SYNPO2L RAB24 IMPA2 SAV1 ALDH2
CETN3 EXOC6 ZNF267 GABRG2 ZFAND2B CYP26A1 RETN RASSF7 PDLIM7 DUSP13B TEX44 ARHGAP6 TTC4 DUSP11 SPACA7 TMUB1 IFT46 LDB1 SLC25A21 ZBTB35 HES7 SMC5 SELL SCRG1 FBP2
SCG2 POU2AF1 PJA1 PCDHGA12 SGSM1 ZNF623 TMEM161B RANGAP1 AFM GPR35 SPAG11B LOX CYP39A1 PLXNC1 FOXJ3 P2RX7 RAD51AP1 BIRC5 RAD51B MCFD2 MMP15 METTL18 CEP41 PDIA5 METTL9
NFIL3 FAM161B IGFBPL1 SLC7A6OS PAWR PLSCR1 CMPK1 CYP3A5 COL19A1 DUSP19 TP53RK MMP11 MYH7 IDNK TP53I11 KIF22 PSMG3 NXPH4 CLNK OPTC PLAAT1 ZBP1 GRAP2 ARHGAP24 APOF
CRIP3 SYT5 TMPRSS6 SOCS4 WDR73 EBI3 PLXDC2 TUT1 RALGAPB SLX9 SKIDA1 ACOXL RTCB FXR2 RUFY4 DPM3 MTX2 SURF4 IL17RB TXNRD2 CCL24 PILRA ARSK TMPRSS11D TNRC6A
TRIB3 KIF18A IDO2 ANKS6 GLIS2 SIGLECL1 ALKBH3 FBXO32 RFC4 NCAM1 EFCAB7 GABRQ TXNDC11 SEMA4A DRAM1 REEP3 TMEM38B REG3G MTMR10 ZBTB20 XBP1 SNX9 ASB4 IL1R2 TMEM79
HDC BMP15 NPR2 SLAMF1 IL20RB CDK18 PAIP2 USP21 TDRD7 COL5A2 GPR22 FMO1 NAA80 RGS7 IL24 KIF24 SPATA4 WNT8A MAP7D3 GFPT2 PPM1M TSC22D1 PPAT LRRC40 MYCBP2
KIAA1328 NOTO OTOR GPR4 CNN1 TMIE RAB23 MTMR4 CPN1 CFAP418 DCPH1 GBP7 DPH6 BCAN TMEM9B FCER1G UBE2O CCDC77 CBFA2T2 KRT14 GLMP UBR4 PRR5 COL4A1 ABHD16A
ZFP82 MMAA FAM76B SHQ1 ZNF362 DRC1 SERPINA10 PARP8 NUPR1 PELI2 ACCS SH3PXD2B BLK WDR81 EMCN TMEM201 MPZL2 PLA2G12A ZCWPW1 MATK USP50 TAF4B COX7A2 RPL35 C3orf52
ARPC1B DPH2 COL4A3 CSNK1E CCL22 UGT2B28 RNF185 EDEM1 DNAAF6 PKIG MLC1 GRHPR STEAP3 MAFK MOB3A CMC2 AQP7 PPEF2 MAT1A ACER3 APOBEC3B CHPT1 TSLIG2 SLC35E4 DUS4L
H2BC10 EIF4EBP1 AGBL2 LEPR PNN STAT5B CELSR3 CPE LMTK3 PHAX TP53BP1 DDX5 NIT2 RPGR CAPN9 ARMC8 OR1D2 TMEM163 UBE2A TEX11 DENND1C PDC ZPR1 SLC5A2 CCNB1
NLE1 SYNGR3 EIF2AK2 IL38 ALDH9A1 PIPOX SYNGR2 PLEK2 HYAL1 SDF4 ELL FARS2 PANX3 NALF1 VKORC1 YTHDF2 SCNN1G POSTN ASB5 PLEKHF1 ACTRT2 CATSPERG C11orf24 CHGA SLC7A10
L2HGDH NUFIP1 DLX1 SLC7A5 AADAT CREB3L3 CST7 ZNF346 RPL8 AFF3 MAGEL2 SLC6A6 NUF2 ACTL7B CCN4 MRGPRX3 STMN4 GNB1L OR4C3 BTN1A1 DDI2 MPO COX16 CFAP52 MTERF3
HEMGN TSLIG3A ALDH18A1 NIPSNAP3A RPS6 ME2 SMPD2 VMA22 HNMT UHRF1 TNFRSF19 UGT1A3 DND1 METTL21A MASP2 ACSS1 NCSTN ZDBF2 DLX3 FBLN1 HCK SDS TMEM45B LILRB3 EXOSC7
BCL2L10 MMP28 ALCAM KLHL18 NUP43 HSD17B10 VNN1 GRIN2D GTF2IRD1 PTS ABHD14B GPR162 UCP1 SENP6 GEMIN4 NUP210 PKD2 ZNF250 STK4 TIMM50 RIPPLY3 TKT VWA5A FGB EIF4EBP2
FLYWCH2 EVI2B CDC42EP5 ADI1 ZDHHC19 FXYD1 IKZF1 GPX3 SLC17A9 ZNF91 TSR3 RGL2 AAR2 TTLL12 PEX11G NPDC1 EIF4A3 ZNRD2 IFIT1B DNASE1 MYL6B PHF1 MATN1 TMEM95 AMDHD2
MGARP MAB21L3 GPRC6A OCSTAMP BRCA1 TREX1 AOX1 SLC18A2 TCF25 SRCAP BAG2 SLC16A10 DNAJC24 SSBP4 MTSS2 PTPRO CRIPTO SLC6A11 CTSK MAPKAPK3 WDR6 ATPAF2 CHRM5 RPS13 RFX7
RPRM TCEA2 CERS5 CAAP1 MUC13 TMEM196 EMG1 MND1 UBR1 EPHB3 RIOK1 PPOX MBL2 G3BP1 AR MRPL24 THAP2 ENPP1 SLC25A35 CLSTN2 HOXB6 CXCR1 RWDD2B KATNBL1 PLEKHO2
TMEM204 ZNF410 C1D PLCD1 ATP8B2 CPA5 MAP3K8 GALNT13 IDO1 RPL21 FLT1 UNC5D ZNF444 DNAJC17 P3H4 CRTAP CIDEB GALNT15 TSPOAP1 CSMD3 AARSD1 P2RY1 NLRP3 RNF144B MANSC1
PELO TRIM6 CXCR2 ECE2 PGLYRP1 MYEF2 IFNAR1 FRAT1 CDC16 NLRX1 CDK7 SGIP1 TTC14 LSM14A DHFR FRG1 GJB6 ABCC9 SOX12 PPIH ESCO2 EVL GLO1 GRM6 PATL1
IL13RA1 FAM199X NRSN1 AGRP MKLN1 STXBP2 MYL12B METTL21C RMDN2 PIK3C2B RPS16 HTR2A LMF1 GRIP1 ODF4 ATF7 PPP1R16A SLC17A2 FCRL5 LTC4S ALG9 RLBP1 ADH7 SFSWAP MYPN
HTR3B DDX6 TIPARP UBASH3A CPXM2 ATP13A5 MCRIP2 UTF1 PRNP P2RX2 CD96 IFT70A DYNLT4 PARD6G NME2 CLN3 MAOB OBSCN KRCC1 FASTKD5 TRAK1 RCAN1 RNF115 CCNE2 GALM
VPS72 GJB2 CYB561D2 AP5S1 MBD6 VTN H2AZ1 PDGFRB TOX4 ZSWIM3 SFT2D2 SMTN MRM3 CD200 PCDHGC4 WIPF2 MAD2L1 COMMD3-BMI1 DONSON EMC3 CRABP2 MS4A7 NR4A2 SUOX CPSF3
WEE2 IGF2BP3 RASGRP3 KCNH8 ITPKC PIWIL4 TAP2 FREM2 U2SURP TAS2R40 KCNE4 KICS2 OR7A17 STAT6 FABP3 TBKBP1 TMC8 PACRGL CHTF18 ZC3H8 SLC5A3 CD300E CNTN5 RBM4 SECTM1
CAMK2G INAVA ARL6 SPON2 ZC3HC1 TEX22 ASB9 TAPBPL ERO1A PHEX LTF ISL2 GPX7 PDIK1L CACUL1 PWP1 UGT1A4 PAPOLA C10orf62 PRKAG2 TRAF3IP2 SLC38A10 ATP6V1G2 SHISA9 DBR1
SMC1B LARS2 CNR2 SLC38A7 MOSMO RPP21 NMRK1 LRRC30 RPS23 CLDN10 GABRP PRMT6 OR6S1 DMTN CD79A CCL28 ITIH3 DYRK1A C1QTNF6 APPBP2 C14orf39 GGNBP2 ALDH16A1 BEX4 PPCDC
AGBL5 PTDSS2 ZNF764 NAGA CST11 TMEM168 RPS20 DENND10 SEMA4G SBNO1 GOLGA5 MMP3 TOR1A DHPS LRCH1 EXOSC3 AMACR ITGB7 TCEAL7 PPP1R14D HSD17B2 PELI1 CDC14A C11orf91 INA
PDE4B TLR6 NUTF2 JADE1 F10 GNL3L HARS2 OXA1L SPTA1 DDX3Y SGSM2 FXYD7 ZNF275 SLC44A4 MEX3D STAT5A TMED3 UNG MKNK1 MYO5B POFUT2 PPIL6 CINP GPS1 BIK
RPL4 CST8 CD320 GPN3 ARHGAP9 AFF4 SKAP1 CALCR BRD8 NUDCD2 LOXL3 CRLF2 ZNF2 FSCN2 TMEM144 CAPNS1 TRIM28 CCDC122 PARP14 FGL2 CHURC1 IL21 LIAS CCDC32 PECR
SRD5A2 INO80C MGAT1 PDLIM2 COL16A1 EPB41L5 MAPRE3 KHSRP EFNA5 SHROOM1 FGF4 SMARCA1 PSKH1 BIRC6 MORC4 DNHD1 DNAH9 TMPRSS7 GLE1 ASTN1 PROM2 PLEC GRM2 SAP130 MZT2A
BPIFA1 UQCRC2 GABRB1 THAP12 KAT8 PITX2 TAT GPRC5A POLR2K ERCC5 NANS PAX9 ZNF354A NYX GRHL1 PGM2 AAAS CCL2 SLC25A32 SPOCK2 YWHAE PFDN5 CD180 C19orf47 LMAN2L
IL22RA1 CHRNA2 GNAO1 UPK1B SRBD1 PTPRCAP APOC4 ENG C1orf50 HLA-DQA1 NPFF ENO4 STARD4 CD300LD MTMR9 CD7 MATN4 PNLIP BICRA PROKR1 IFT172 TM4SF4 DPEP1 SNF8 DNAJB12
DNAH1 TMT1B MPP4 TFAP2D ZNF691 VIL1 ST18 RASSF1 NADSYN1 CMTM8 MPG SUV39H2 HSP90B1 ODAD1 C1QTNF2 ZNF286A CIB1 ARG1 PMPCA CHDH SLC1A4 NSMCE1 MEPCE RALGPS2 DCBLD1
CAV1 ZMYND8 SIRT3 DCAF10 RAB39A C1GALT1 ZNF580 TIMP1 EPGN EPHX1 CNGA2 ZNF462 CATSPER3 NECAP2 TNS2 MAPKAP1 DAPK2 ADGRL2 GPC4 UBXN2A EFHD1 HSD3B1 PDK4 ACP7 CD81
FZD9 GATA2 RPS27L IL2RB MARCKSL1 ANAPC4 NAA60 TMA16 KDM8 GP9 DUOXA1 TERF1 SFN ACRV1 ZDHHC4 RNPEPL1 HGFAC AADAC NKAIN4 SFXN2 SCARA5 SNAP47 HIF1A UBE3A CXCL13
MAGEB16 OR2T1 EXOSC10 HEATR6 FGF20 IL17RC CHD4 TMEM176A FREM1 PCDHGB5 RASSF9 THAP1 GLS CA3 FOXA1 LTB4R PABPC4 CREBZF CHRAC1 NPY1R EPCIP GJB5 GNMT YAE1 GRXCR2
GRIP2 BPI CDH3 INTS9 CLRN3 PPM1G CCNB2 CD3G TRAPPC5 CLEC12A RNPS1 CD74 SPATS2 FIBP PRRC2C RAD51D RASSF4 PROKR2 AKT1 DCAF12L2 HGD NLRP2 PDIA2 L3HYPDH EARS2
ARR3 STN1 XRCC4 USP1 GSX1 KPNA7 CHAD SLC3A1 CD63 FBXO25 DDHD1 TOP3A TNK1 RPS6KL1 TMEM145 DRAM2 KTI12 ENKD1 HAO2 ERCC6L CD302 ZBTB7C B3GNT8 ANKRD10 CDKN2C
GPR85 MTHFD2 GGT1 CBR1 FOSL2 PRR18 TBC1D8B WDR46 DVL1 ILK GRM7 KDF1 C1orf35 ADGRV1 ADAMTS15 NYAP1 RERE GALNS UFSP1 INTS3 LEFTY1 RPL7L1 MYCBPAP SPINDOC CDC25C
ZDHHC23 MAPK1IP1L LIME1 NLRP5 FAT3 FGG SLC4A1 ZMIZ1 TRIM63 ART4 DES TRIM31 TRMT11 ITGA10 CBX2 ZMYM3 CGRRF1 CALB1 SLC17A6 TMEM101 SOD3 PTAFR PTGS2 BORCS7 MYO1E
RAPSN SERP1 C14orf119 EVA1A BNIP2 AKR1B10 CELA1 CRYBB1 PTPN22 CLDN7 UBE2Q2 SERPINI1 TRAF5 ALKBH4 COL11A1 IGSF1 C1orf198 ACKR5 CDS2 P2RX4 PDE6A PPP4C CYP2E1 CNPY4 FKBP3

Low expression (340):
TTLL4, NDUFB6, DIS3, TRPV2, NUP85, RP2, FOXI2, METTL1, PIGB, STAR, PRPF39, BICD1, DMXL1, RAB11FIP2, ATXN3, ORC6, IL18RAP, ZSWIM4, XTBD1, SGCB, AP1S3, GDF10, AK7, ANKRD33B, YKT6,
DDHD2, SPRY3, NPTX1, ADCK2, ACAD11, RIOX1, RIPOR1, FUT9, RNF157, NFKBID, VIRMA, WDR64, SHISA6, BSN, POLG, GNA12, HOXD3, DDX10, KLHDC1, CLDN17, GMEB2, CLDN18, PLEKHG4, UROS, ATP2B2,
ZNF112, TPGS1, MIA3, NUP62, MOB4, HPS3, NLRP4, LMTK2, GRIA3, TRAPPC1, SLC9D1, IL4R, PPP2R5E, XK, JAK2, CDK8, ZBTB6, ING1, SYNDIG1L, MAP7, TRIM10, GOPC, ENTREP2, ST6GALNAC2, ABCA4,
TPD52L2, HOMER3, DIMT1, KCNJ12, IPO8, NEK9, MPV17, CIP2A, NSMCE3, SAXO6, GALR3, PPM1L, CPEB1, RETREG3, TMEM170A, NIT1, SPATA6, LETM1, DUSP5, INTS15, GPATCH1, RTP1, ARL4D, ASPRV1, ARHGEF39,
TSKS, BORCS8, JSRP1, NPLOC4, CXCR3, KCTD2, USP44, XAF1, TRAPPC3, DPH1, FABP2, TMEM41A, PGBD5, DYNC2LI1, CDAN1, EMP2, ZNF385B, RMC1, DIAPH1, STIM2, POLR3D, ARID5B, EVI5, PRKAG1, HFE,
CBLB, PTGER4, HAGH, IPO7, PHIP, IRF2BPL, NEB, NET1, TRIM35, RDH11, DCUN1D3, ADAMTS16, LYSMD1, IER5L, LIN52, MSH3, SLC25A16, EIF5B, EXTL2, MTIF3, SCFD1, FHIP2B, RAB10, CYTH3, LGI1,
POLRMT, YOD1, SMC3, ABCC10, SCRN3, ZNF367, RBP2, GARRE1, ATF1, PEDS1, KCNQ3, HIGD2A, HSPBAP1, PLS1, TMEM252, USP31, SLC6A17, POR, PIGQ, TRA2A, WDR7, RALGPS1, REG3A, ATP2B1, GADD45A,
MMP24, SAFB2, RUBCN, UFM1, RASSF3, NEDD1, PCDHAC2, LOC100506944, RAB39B, ACTN1, SKIC2, ASAP2, SLC15A5, IGFBP2, PIGX, ITSN2, CHRNG, DFFB, MICU3, PABPC1L, UBAP1, TMEM14A, NEU1, SCYL3, LDAF1,
EPC1, GEMIN8, ADGRL1, TLK1, MUC5B, CIT, RASA3, RNF217, ADAM23, POLR1E, INSIG2, ANKRD13C, LDLRAD4, MRPL49, SPARCL1, MRPL3, NQO1, ZSWIM7, TSHZ1, ORMDL2, WDR89, TESC, COQ6, POLG2, PLA2G2E,
KIFBP, FBXO34, FAM135B, SBSN, VPS8, RPS6KA1, ILRUN, TINAG, TPM3, POM121L2, UBN1, KLHL30, COPS7B, PPM1H, FGFR1OP2, CCDC87, TIMM44, STARD3, ECSCR, DHRS4, URB1, ACTR1B, PCCB, PCNX3, NPM2,
ITGA5, TBC1D2, PWWP2B, SEC14L1, RDH14, MAP2K7, SH3BGRL3, ZNF775, TBCCD1, CITED2, IMPA1, NAT9, ARL13A, MPV17L, SLC10A3, RNF220, BCL2L15, NUDT19, OTUD7B, AP4S1, PSMC3, NAA30, UNC50, LIN7B, CBX6,
CFAP53, CCL13, PPP4R4, CFAP91, TENT4A, LY75, SEL1L, KRT12, NAT10, PDHB, RAPGEF1, ANKZF1, STAP1, ZNF266, RHOT2, HAUS3, JPH1, NT5M, KLF14, HMX2, NOL9, ABCC5, RAVER1, DNAJB14, ZFTRAF1,
CCNE1, RNASEH2B, WDFY1, BCOR, TCEANC2, TBC1D5, CD28, ACBD3, UBQLN4, KAT6A, CCT5, TRPA1, STEAP2, NUP188, HNRNPR, LGSN, ELOVL2, MYSM1, LRRN4, RANBP3, SRPK1, GRID2IP, UBE4B, RIMKLA, SEPTIN2,
WDR20, KCTD6, CNKSR1, PSME2, SRM, CFAP107, MGAT4B, STK10, PPP1R37, PWWP2A, HAAO, SCN8A, ATP5MF-PTCD1, KCTD17, CACNG3
